Cell type: Regulatory T (Treg) cell, Undefined, Hypophysoma 
Species: Homo sapiens
Database: CellMarker 2.0
Papers: Tumor microenvironment defines the invasive phenotype of AIP-mutation-positive pituitary tumors. Oncogene 2019 (PMID 30867568)
Tissue: Undefined
Condition: Hypophysoma 

Marker genes (1):
- FOXP3 (forkhead box P3): experiment (PMID 30867568)
